Disease: asthma (part 1 of 2)
Species: Rattus norvegicus
Database: Rat Genome Database disease ontology annotations
Description: A bronchial disease that is characterized by chronic inflammation and narrowing of the airways, which is caused by a combination of environmental and genetic factors. The disease has symptom recurring periods of wheezing (a whistling sound while breathing), has symptom chest tightness, has symptom shortness of breath, has symptom mucus production and has symptom coughing.
Identifier: DOID:2841
Synonyms: AS1; asthmas; bronchial asthma
Parent terms: is a respiratory allergy; is a bronchial disease; is a obstructive lung disease
Child terms with annotated genes: chronic asthma (111); acute asthma (6); Platelet-Activating Factor Acetylhydrolase Deficiency (1); neutrophilic asthma (3); Eosinophilic Asthma (5); Asthma and Nasal Polyps (1); steroid-resistant asthma (1)
Evidence codes: IAGP association of genotype and phenotype; IDA direct assay; IEP expression pattern; IGI genetic interaction; IMP mutant phenotype; ISO sequence orthology; ISS sequence or structural similarity

Genes annotated directly (599):
- Abca4: ISO from ClinVar PMID:10413692
- Abcb1a (ATP binding cassette subfamily B member 1A): ISO PMID:19484671
- Abcb4: ISO from ClinVar PMID:17726488
- Abcc1: ISO PMID:18931056
- Abl1: ISO from ClinVar PMID:20841568
- Abo: ISO PMID:16008680 | severity, ISO PMID:33328473
- Ace: susceptibility, ISO PMID:19383228; ISO PMID:19484664
- Ackr1: ISO PMID:18827265; ISO PMID:28471517
- Acsl3: ISO PMID:19221603
- Actg1: ISO from ClinVar PMID:25741868
- Actl6a: ISO from ClinVar PMID:25741868
- Ada: susceptibility, ISO PMID:16754522
- Adam33: ISO from GAD PMID:15118671; ISO PMID:19635592; ISO PMID:19940503 | disease progression, ISO PMID:17339047 | susceptibility, ISO PMID:17961406; ISO PMID:18778489
- Adam8: ISO PMID:19373511; ISO PMID:20194813 | severity, ISO PMID:17339047
- Adamts2 (ADAM metallopeptidase with thrombospondin type 1 motif, 2): ISO from ClinVar PMID:28492532
- Adcy2: ISO from CTD PMID:21912604
- Adcy9: ISO PMID:28076799 | severity, ISO PMID:37579959 | treatment, ISO PMID:21545619
- Adcyap1r1 (ADCYAP receptor type I): ISO from CTD PMID:21059121
- Adgrg1: ISO from ClinVar PMID:18414213
- Adgrv1: ISO from ClinVar PMID:24033266
- Adh5: ISO PMID:15919956; ISO PMID:19395503; ISO PMID:19514054 | susceptibility, ISO PMID:17543375
- Adipoq: ISO PMID:19168697
- Adora1: ISO PMID:17959644; ISO PMID:19019667; ISO PMID:20400685
- Adora2a: ISO PMID:16339780; ISO PMID:17293374; ISO PMID:18310516; 1 more
- Adra1b: ISO PMID:19910028
- Adrb2: ISO from GAD PMID:15118671; ISO PMID:1655856; ISO PMID:18569231; 6 more | susceptibility, ISO PMID:19638684 | treatment, ISO PMID:21545619
- Aebp1: ISO from ClinVar PMID:28492532
- Ager: ISO PMID:21920897; ISO from CTD PMID:33075463 | onset, IEP PMID:23304218 | treatment, IDA PMID:23304218
- Agrn: ISO from ClinVar PMID:28492532
- Agtr1a: IMP PMID:19080339; ISO PMID:17877756
- Agtr2: IEP PMID:19080339
- Aip: ISO from ClinVar PMID:28492532
- Aire (autoimmune regulator): ISO from ClinVar PMID:18682433
- Aldh18a1: ISO from ClinVar PMID:28492532
- Aldh2: ISO from CTD PMID:11506308; ISO from GAD PMID:15118671
- Alms1: ISO from ClinVar PMID:28492532
- Alox15: ISO PMID:18692885; ISO PMID:19628725
- Alox5: ISO from CTD; ISO PMID:11035107; ISO PMID:12765316; 5 more | severity, ISO PMID:16364163 | susceptibility, ISO from OMIM | treatment, ISO PMID:10369259
- Alox5ap: ISO PMID:10527888; ISO PMID:11035107; ISO PMID:8879219; 1 more | susceptibility, ISO PMID:18547289; ISO PMID:20067482
- Ambp: ISO PMID:14621078
- Ang (angiogenin): severity, ISO PMID:16478840
- Ank2: ISO from ClinVar PMID:25650408
- Ankzf1: ISO from ClinVar PMID:28492532
- Anxa1: ISO PMID:22092555
- Areg: ISO from CTD PMID:15696081
- Arg1: ISO PMID:12813022; ISO from CTD PMID:19281908; ISO PMID:20124949
- Arg2: ISO PMID:12813022; ISO from CTD PMID:19281908 | severity, ISO PMID:20124949 | susceptibility, ISO PMID:16387594
- Ash1l: ISO from ClinVar PMID:25741868
- Asrgl1: ISO from ClinVar PMID:28492532
- Atp1a3: ISO from ClinVar PMID:25624492
- Atp2a1: ISO from ClinVar PMID:28492532
- Atp7b: ISO from ClinVar PMID:10453196
- Atp8a2 (ATPase phospholipid transporting 8A2): ISO from ClinVar PMID:28492532
- Axin2: ISO from ClinVar PMID:25741868
- B4galt7: ISO from ClinVar PMID:28492532
- Bap1: ISO from ClinVar PMID:25741868
- Bckdk: ISO from ClinVar PMID:25741868
- Bcl2: ISO from CTD PMID:18357729
- Bdkrb2: IMP PMID:14727005; ISO PMID:19038786; ISO PMID:8856156 | onset, ISO PMID:11517947
- Bdnf: ISO PMID:11737043; ISO PMID:12752594; ISO PMID:17584309 | severity, ISO PMID:19895626; ISO PMID:20874832 | susceptibility, ISO PMID:21723144
- Bglap: ISO from CTD PMID:8429434
- Bicd2: ISO from ClinVar PMID:28492532
- Blm: ISO from ClinVar PMID:25741868
- Bmpr1b: ISO PMID:18292470
- Bmpr2 (bone morphogenetic protein receptor type 2): ISO PMID:18292470
- Braf: ISO from ClinVar PMID:16474404
- Brca1: ISO from ClinVar PMID:28492532
- Brca2: ISO from ClinVar PMID:25741868
- C3: ISO PMID:11591733; ISO PMID:15278436; ISO PMID:16355111; 4 more | severity, ISO PMID:20589464
- C3ar1: IEP PMID:17544263; ISO PMID:20045013; ISO PMID:20802484 | severity, ISO PMID:15278436; ISO PMID:15940127
- C5 (complement C5): IDA PMID:11591795; ISO PMID:10973279; ISO PMID:15278436; 1 more | severity, ISO PMID:20143644
- C5ar1: IEP PMID:17544263; ISO PMID:16511606; ISO PMID:20802484 | severity, ISO PMID:15940127
- Ca10: severity, ISO PMID:24407380
- Cacna1s: ISO from ClinVar PMID:25741868
- Card11: ISO from ClinVar PMID:28492532 | susceptibility, ISO PMID:16751370
- Carm1: IEP PMID:20423833
- Casp1: ISO PMID:12396474
- Cat: ISO PMID:16622028; ISO from CTD PMID:18048809; ISO PMID:18048809; 1 more | severity, ISO PMID:19475625
- Ccl1: ISO PMID:20455898
- Ccl11: IEP PMID:17074272; ISO from CTD; ISO from OMIM; 4 more | severity, ISO PMID:20704746 | susceptibility, ISO PMID:17845580 | treatment, IDA PMID:22932891
- Ccl17: IEP PMID:15993846; ISO PMID:11160256; ISO PMID:15947487; 2 more
- Ccl19: ISO PMID:16959919
- Ccl2: IEP PMID:17964702; ISO PMID:12055264; ISO from CTD PMID:19373627; 2 more | severity, ISO PMID:19373627 | treatment, ISO PMID:25441643
- Ccl20: ISO PMID:18422729; ISO PMID:22469443
- Ccl22: IEP PMID:15993846; ISO PMID:10384142; ISO PMID:18316417; 1 more
- Ccl24: ISO PMID:12761043; ISO PMID:12952266; ISO PMID:16304252; 3 more | susceptibility, ISO PMID:15207712
- Ccl26: ISO PMID:15207712; ISO PMID:16304252; ISO PMID:18712274 | treatment, IDA PMID:25399816; ISO PMID:25530546
- Ccl27 (C-C motif chemokine ligand 27): ISO PMID:19541356
- Ccl28: ISO PMID:16290206
- Ccl4: ISO PMID:18774390
- Ccl5: IEP PMID:18208670; ISO PMID:20092989; ISO PMID:27145233; 1 more | susceptibility, ISO PMID:20430255
- Ccl7: ISO PMID:19965981; ISO PMID:21388664
- Ccr1 (C-C motif chemokine receptor 1): ISO PMID:15654816 | severity, ISO PMID:15593301
- Ccr2: ISO PMID:19917684; ISO PMID:23454776 | susceptibility, ISO PMID:17298432
- Ccr3: IMP PMID:16978084; ISO PMID:17145927; ISO PMID:18699933; 4 more
- Ccr4: IEP PMID:15993846
- Ccr5 (C-C motif chemokine receptor 5): ISO PMID:15256090; ISO PMID:16474097; ISO PMID:18094012; 1 more
- Ccr6: ISO PMID:19917684
- Ccr7: ISO PMID:19917684
- Ccr8: IEP PMID:15993846
- Cd14: ISO PMID:16387800; ISO from CTD PMID:17607003; ISO PMID:19096003 | severity, ISO PMID:15940135 | susceptibility, ISO PMID:18312481
- Cd1d1: susceptibility, ISO PMID:20304473
- Cd209c: ISO PMID:21471959
- Cd209d: ISO PMID:21471959
- Cd274: treatment, ISO PMID:26378990
- Cd28: ISO PMID:21356099
- Cd40: ISO PMID:19159017; ISO PMID:19220210; ISO PMID:20941750 | treatment, IDA PMID:20205594; IEP PMID:20205594
- Cd40lg: severity, ISO PMID:9502776
- Cd80: ISO PMID:21051864; ISO PMID:21352203; ISO PMID:21440530
- Cd86 (CD86 molecule): IEP PMID:20668438; ISO PMID:17513529; ISO PMID:20941750; 2 more | treatment, ISO PMID:25344652
- Cdh1: ISO PMID:21540309
- Cdhr3: ISO from CTD PMID:24241537; ISO PMID:39915850 | onset, ISO PMID:28318885 | severity, ISO PMID:24241537 | susceptibility, ISO PMID:33213402 | treatment, ISO PMID:31610042
- Cdk13: ISO from ClinVar PMID:25741868
- Cftr (CF transmembrane conductance regulator): ISO from ClinVar PMID:10639207 | susceptibility, ISO PMID:20298391
- Chat: IEP PMID:17328924
- Chd8: ISO from ClinVar PMID:25741868
- Chek2: ISO from ClinVar PMID:10617473
- Chi3l1: ISO from ClinVar; ISO PMID:18003958; ISO PMID:19414556; 1 more | susceptibility, ISO from OMIM
- Chia: ISO PMID:14734765; ISO PMID:15192232; ISO PMID:16179638; 1 more
- Chit1: ISO PMID:26372680 | treatment, ISO PMID:36934237; ISO PMID:37890698
- Chml: ISO PMID:18343558
- Chrm1: ISO PMID:16931638
- Chrm2: ISO PMID:19308904
- Chrm3: ISO PMID:18348887 | severity, ISO PMID:20394512
- Chrna2: susceptibility, ISO PMID:19426955
- Chrnb2: ISO from ClinVar PMID:26467025
- Chuk: ISO PMID:18643924
- Clca1: ISO PMID:11296262; ISO PMID:17898169 | susceptibility, ISO PMID:15318163
- Clcn4: ISO from ClinVar PMID:28492532
- Cldn18: ISO from CTD PMID:27215490
- Clec16a: ISO PMID:34103634
- Cln8: ISO from ClinVar PMID:28492532
- Cma1: severity, ISO PMID:20813890 | susceptibility, ISO PMID:15924217
- Cmtr1: exacerbates, ISO PMID:26734457
- Cnksr2: ISO from ClinVar PMID:25741868
- Col12a1: ISO from ClinVar PMID:25741868
- Col1a1: ISO from ClinVar PMID:11113887
- Col1a2: ISO from ClinVar PMID:11288717
- Col2a1: ISO from ClinVar PMID:20179744
- Col3a1: ISO from ClinVar PMID:25741868
- Col4a1: ISO from ClinVar PMID:17078022
- Col5a1: ISO from ClinVar PMID:19344236
- Col6a1: ISO from ClinVar PMID:20302629
- Col6a2: ISO from ClinVar PMID:17886299
- Col6a3: ISO from ClinVar PMID:28492532
- Col6a5: susceptibility, ISO PMID:24260339
- Col9a1 (collagen type IX alpha 1 chain): ISO from ClinVar PMID:28492532
- Coro1a: ISO from ClinVar PMID:28492532
- Crhr1: ISO PMID:16113459; ISO PMID:19663668
- Crhr2: ISO PMID:18408560
- Crlf2: IEP PMID:28972901; ISO PMID:26999524 | ameliorates, ISO PMID:18757241
- Crp: ISO PMID:21140796
- Csf2: ISO PMID:20405019; ISO PMID:9717963 | severity, ISO PMID:19213775
- Csf2rb: IMP PMID:17145927
- Csf3 (colony stimulating factor 3): ISO PMID:20405019; ISO PMID:21396376
- Csgalnact1: ISO from ClinVar PMID:28492532
- Ctla4: ISO PMID:12956753; ISO PMID:15316504; ISO PMID:16677453; 6 more | severity, ISO PMID:12114354; ISO PMID:15871446 | treatment, ISO PMID:11726402
- Ctnna1: ISO from ClinVar PMID:28492532
- Ctnna3: ISO from CTD PMID:19187332 | treatment, ISO PMID:24407380
- Ctsc: ISO from ClinVar PMID:28492532
- Ctss: ISO PMID:11678341; ISO PMID:25785111; ISO PMID:39719614 | susceptibility, ISO PMID:27249607 | treatment, ISO PMID:37451150; ISO PMID:39719614
- Cttn: severity, ISO PMID:18521921
- Cubn: ISO from ClinVar PMID:25741868
- Cul4b: ISO from ClinVar PMID:10978355
- Cx3cl1: ISO PMID:14657873
- Cx3cr1: ISO PMID:17082760; ISO PMID:21037587
- Cxcl1: severity, ISO PMID:20371397
- Cxcl10: ISO PMID:11994485; ISO PMID:16602032; ISO PMID:17302903
- Cxcl14 (C-X-C motif chemokine ligand 14): ISO from CTD PMID:21150878; ISO PMID:21150878
- Cxcl2: ISO PMID:20045013
- Cxcl3: severity, ISO PMID:20371397
- Cxcl6: ISO PMID:17234659; ISO PMID:9620668
- Cxcl9: ISO PMID:15210824
- Cxcr3 (C-X-C motif chemokine receptor 3): ISO PMID:17641057; ISO PMID:18094012 | severity, ISO PMID:16548899 | susceptibility, ISO PMID:16043121
- Cyba: susceptibility, ISO PMID:18716406; ISO PMID:19459419
- Cyp1a1: ISO PMID:12415424
- Cyp24a1: ISO PMID:27026514
- Cyp27b1: ISO PMID:27026514 | severity, ISO PMID:29502202 | susceptibility, ISO PMID:36839181
- Cyp2d4 (cytochrome P450, family 2, subfamily d, polypeptide 4): ISO PMID:19575027
- Cyp2e1: ISO PMID:17081494; ISO PMID:20514434; ISO from CTD PMID:28807506
- Cyp2r1: ISO PMID:27026514 | susceptibility, ISO PMID:29502202
- Cysltr1: ISO PMID:11591188; ISO PMID:16387808; ISO PMID:16630147; 4 more | severity, ISO PMID:16123393 | sexual dimorphism, ISO PMID:19080797
- Cysltr2: ISO PMID:15454733; ISO PMID:15475736
- Dars2: ISO from ClinVar PMID:17384640
- Dcn: IEP PMID:16387756
- Def6: ISO from ClinVar PMID:28492532
- Defb1: ISO PMID:16435024 | susceptibility, ISO PMID:15696078
- Dennd1b: severity, ISO PMID:28668455
- Dennd5b: ISO from ClinVar PMID:25741868
- Des: ISO from ClinVar PMID:28492532
- Dmd: ISO from ClinVar PMID:16770791
- Dnah11: ISO from ClinVar PMID:25741868
- Dnah5: ISO from CTD PMID:21912604
- Dnajb6 (DnaJ heat shock protein family (Hsp40) member B6): ISO from ClinVar PMID:28492532
- Dnmt1: ISO PMID:23196709; ISO from CTD PMID:23423710
- Dock8: ISO from ClinVar PMID:14722525
- Dok7: ISO from ClinVar PMID:25741868
- Dpp10: IEP PMID:17967935; ISO PMID:14566338; ISO from GAD PMID:15118671; 2 more
- Drp2: ISO from ClinVar PMID:25741868
- Dsp: ISO from ClinVar PMID:25741868
- Duox2: ISO from ClinVar PMID:25741868
- Dync1h1 (dynein cytoplasmic 1 heavy chain 1): ISO from ClinVar PMID:25741868
- Ebi3: ISO PMID:21255010
- Edn1 (endothelin 1): ISO PMID:11668616; ISO from CTD PMID:16981460; ISO PMID:20588001
- Ednra: ISO PMID:17448648; ISO PMID:18632188
- Ednrb: IEP PMID:15245576; ISO PMID:17470272; ISO PMID:18632188
- Egfr: IEP PMID:19954006; ISO PMID:21072743; ISO PMID:21224214 | severity, ISO PMID:12580917
- Egr1: ISO PMID:11254538; ISO PMID:18507785; ISO PMID:18774390
- Ehf: susceptibility, ISO PMID:25648666
- Eln: ISO from ClinVar PMID:10942104
- Elp1: ISO PMID:11281413
- Emsy: ISO PMID:31812328 | susceptibility, ISO PMID:33213402
- Ephx1: susceptibility, ISO PMID:17711870
- Epx (eosinophil peroxidase): ISO PMID:26645423 | disease progression, ISO PMID:20813885 | severity, ISO PMID:12199967
- Erbin: ISO from ClinVar PMID:28492532
- Esr2: IEP PMID:18375789
- Etfdh: ISO from ClinVar PMID:16510302
- F2: ISO PMID:21658190; ISO PMID:21711961
- F2rl1: ISO PMID:19864598
- F7: treatment, IDA PMID:24523826
- Fancd2: ISO from ClinVar PMID:25741868
- Fancg (FA complementation group G): ISO from ClinVar PMID:25741868
- Fas: IEP PMID:16337971
- Faslg: ISO from ClinVar PMID:28492532
- Fbn1: ISO from ClinVar PMID:25741868
- Fbn2: ISO from ClinVar PMID:25741868
- Fcer1a (Fc epsilon receptor Ia): ISO PMID:21388666 | severity, ISO PMID:20937062
- Fcgr2a: ISO PMID:9117017
- Fcgr2b: ISO PMID:20179765
- Fcgr3a: susceptibility, ISO PMID:18199088
- Fga: treatment, IDA PMID:24523826
- Fkrp: ISO from ClinVar PMID:28492532
- Flg: susceptibility, ISO PMID:19538357
- Flna: ISO from ClinVar PMID:25741868
- Flvcr1: ISO from ClinVar PMID:21070897
- Foxp1: ISO from ClinVar PMID:25741868
- Foxp3: ISO from CTD PMID:27965764 | treatment, ISO PMID:27633092
- Fpr1: ISO from ClinVar PMID:28492532
- Frmd6: ISO PMID:22432035
- Fut2: severity, ISO PMID:33328473
- Fyn (FYN proto-oncogene, Src family tyrosine kinase): ISO PMID:17703099
- Gaa: ISO from ClinVar PMID:18414213
- Gars1: ISO from ClinVar PMID:28492532
- Gata2: ISO from ClinVar PMID:25741868
- Gata3: ISO PMID:9949310 | severity, ISO PMID:27079298 | treatment, IEP PMID:16635408; IEP PMID:18186587
- Gbe1: ISO from ClinVar PMID:25741868
- Gc: ISO PMID:21169467; ISO PMID:37407930 | severity, ISO PMID:22460073; ISO PMID:24007655 | susceptibility, ISO PMID:21810276; ISO PMID:24447085; ISO PMID:24745702; 1 more | treatment, ISO PMID:24007655; ISO PMID:24969716; ISO PMID:28846076
- Gfer: ISO from ClinVar PMID:25741868
- Gins1: ISO from ClinVar PMID:28492532
- Gjb2: ISO from ClinVar PMID:10204859
- Glcci1: severity, ISO PMID:27133712; ISO PMID:34529984 | treatment, ISO PMID:27133712; ISO PMID:29384926
- Gli2: ISO from ClinVar PMID:28492532
- Gnao1: ISO from ClinVar PMID:25741868
- Gnas: ISO from ClinVar PMID:11600516
- Gpr179: ISO from ClinVar PMID:22325361
- Gsta1: susceptibility, ISO PMID:20374258
- Gstm1: ISO from CTD PMID:16870661; ISO PMID:21051083 | resistance, ISO PMID:17651144 | susceptibility, ISO PMID:11075422
- Gstm3: ISO PMID:11470996; ISO PMID:17550934
- Gstm5: ISO PMID:11470996; ISO PMID:17550934
- Gsto2 (glutathione S-transferase omega 2): susceptibility, ISO PMID:20374258
- Gstp1: ISO from CTD PMID:11994713; ISO PMID:15693909; ISO PMID:18709160; 2 more | disease progression, ISO PMID:18057098 | severity, ISO PMID:10806136; ISO PMID:18787219 | susceptibility, ISO PMID:20210814
- Gstt1: ISO PMID:15300848; ISO PMID:21051083 | susceptibility, ISO PMID:11075422
- Gucy2e: ISO from ClinVar PMID:10951519
- H1f4 (H1.4 linker histone, cluster member): ISO from ClinVar PMID:23945933
- Havcr1: ISO PMID:20628202
- Havcr2: ISO PMID:17517968
- Hbb-b1: ISO from ClinVar PMID:11830454
- Hdac2: ISO PMID:20538962
- Hdc: ISO PMID:20608921
- Hif1a: treatment, ISO PMID:18160846
- Hivep2: ISO from ClinVar | treatment, ISO PMID:32119686
- Hmgcr: ISO PMID:20084838
- Hmox1: ISO from CTD PMID:18048809; ISO PMID:20596599 | severity, ISO PMID:16196283
- Hnmt: ISO from OMIM; ISO PMID:10803682; ISO from CTD PMID:17651147; 2 more
- Hp: ISO PMID:21169467; ISO PMID:21471098
- Hpgds: ISO PMID:27145233
- Hrh1: ISO PMID:23448392
- Hsd11b2 (hydroxysteroid 11-beta dehydrogenase 2): ISO from CTD PMID:11932298
- Htr2a: ISO from CTD PMID:25322896
- Htr2c: ISO from ClinVar | severity, ISO PMID:37238670
- Htr4: susceptibility, ISO PMID:21382128
- Icam1: IEP PMID:20953388; ISO from CTD PMID:17014439; ISO PMID:20205697; 1 more
- Ifng: ISO from GAD PMID:15118671; ISO PMID:19542437; ISO PMID:20817868 | resistance, ISO PMID:20953328 | treatment, ISO PMID:12396623
- Ifngr1: ISO PMID:12851715; ISO PMID:21737883
- Ifnl1: exacerbates, ISO PMID:22135341; ISO PMID:25784275
- Ifnl3: ISO from CTD PMID:22295096
- Ift172: ISO from ClinVar PMID:25741868
- Ift74: ISO from ClinVar PMID:25741868
- Ighmbp2: ISO from ClinVar PMID:28492532
- Ikzf3: ISO from CTD PMID:25256354
- Il10: IEP PMID:20230687; IGI PMID:20560982; ISO PMID:20121766; 3 more | susceptibility, ISO PMID:12938145 | treatment, ISO PMID:21998459
- Il12a: ISO PMID:17056578; ISO PMID:17548618
- Il12b: severity, ISO PMID:12241719; ISO PMID:15322986 | susceptibility, ISO PMID:16210052
- Il12rb1: ISO PMID:15108702
- Il12rb2: ISO from ClinVar PMID:25741868
- Il13: IDA PMID:20819635; IEP PMID:18222984; IMP PMID:12604708; 11 more | severity, ISO PMID:11758895; ISO PMID:18258919; ISO PMID:18328894; 1 more | susceptibility, ISO from OMIM; ISO PMID:11588017; ISO PMID:15315330; 3 more
- Il13ra1: ISO PMID:11714828; ISO PMID:17006604; ISO PMID:18480254; 1 more
- Il13ra2: ISO PMID:17885690; ISO PMID:20383033; ISO PMID:21462799
- Il15: ISO PMID:11160248; ISO PMID:15131572; ISO PMID:15843549; 1 more
- Il16: ISO PMID:10585533; ISO PMID:16387589; ISO PMID:16734115 | severity, ISO PMID:12872394
- Il17a: IEP PMID:18060619; IEP PMID:35202642; ISO PMID:15730730; 7 more | onset, ISO PMID:30304965 | severity, ISO PMID:27931975 | susceptibility, ISO PMID:20437253
- Il17f: IEP PMID:35202642; ISO PMID:20538817; ISO PMID:21196754; 6 more | onset, ISO PMID:30304965 | severity, ISO PMID:24960440 | sexual dimorphism, ISO PMID:22812194; ISO PMID:30036556 | treatment, ISO PMID:30655284
- Il17rb (interleukin 17 receptor B): ISO PMID:25273095
- Il18: ISO PMID:18826499; ISO PMID:20497957 | disease progression, ISO PMID:11174201 | severity, ISO PMID:17767553; ISO PMID:19745201 | susceptibility, ISO PMID:16433859; ISO PMID:18200581
- Il18r1: ISO PMID:11972614; ISO PMID:18382474; ISO PMID:18774397; 2 more
- Il19: ISO PMID:15557163
- Il1a: ISO PMID:18763028
- Il1b: IEP PMID:35202642; ISO PMID:19684087; ISO PMID:19842845; 2 more | susceptibility, ISO PMID:18926055
- Il1rl1: ISO PMID:17407196; ISO PMID:17623648; ISO PMID:19179489; 8 more | susceptibility, ISO PMID:21281963
- Il1rn: ISO PMID:11027520; ISO PMID:16724092; ISO PMID:18763028; 1 more | severity, ISO PMID:10843772 | susceptibility, ISO PMID:15020290; ISO PMID:16409203; ISO PMID:17107994; 1 more
- Il2: ISO PMID:20926789 | susceptibility, ISO PMID:16333313
- Il21: ISO PMID:18802358; ISO PMID:27931975
- Il22: ISO PMID:21297073; ISO PMID:21789181; ISO PMID:27931975 | severity, ISO PMID:21535180 | treatment, IMP PMID:21998459
- Il23a: ISO PMID:35325374
- Il23r: ISO PMID:19935773
- Il25: ISO PMID:25273095
- Il27: ISO PMID:17878337; ISO PMID:19542437; ISO PMID:20817868 | susceptibility, ISO PMID:17318299 | treatment, ISO PMID:26595888
- Il27ra: ISO PMID:16081811
- Il2ra: IDA PMID:17351063; ISO PMID:20525707; ISO PMID:21377197
- Il2rb (interleukin 2 receptor subunit beta): ISO PMID:18641329; ISO PMID:20860503
- Il3: susceptibility, ISO PMID:15372320; ISO PMID:24684517
- Il33: ISO from CTD PMID:19198610; ISO PMID:24960440 | severity, ISO PMID:25746970 | treatment, ISO PMID:28947081
- Il4: IEP PMID:18211752; IEP PMID:21364926; ISO from CTD PMID:18357729; 5 more | treatment, IEP PMID:24946644
- Il4r: ISO PMID:11398072; ISO PMID:15108702; ISO PMID:15479272; 7 more | disease progression, ISO PMID:17170387 | severity, ISO PMID:18425216 | susceptibility, ISO PMID:11709756; ISO PMID:12133990; ISO PMID:12940513; 3 more
- Il5: IDA PMID:17074272; ISO PMID:11159041; ISO PMID:15502111; 6 more | disease progression, ISO PMID:9493449 | treatment, IEP PMID:25008888
- Il5ra (interleukin 5 receptor subunit alpha): ISO PMID:10224351; ISO PMID:10848907; ISO PMID:16217591; 3 more
- Il6: IEP PMID:20658762; IEP PMID:35202642; ISO PMID:20816188; 3 more
- Il6r: ISO PMID:17496315; ISO PMID:21115736; ISO from CTD PMID:29902480
- Il9: ISO PMID:12153980; ISO PMID:15303135; ISO PMID:15531759; 2 more
- Il9r: ISO PMID:10629460
- Insig2: ISO PMID:22355322
- Iqsec2: ISO from ClinVar PMID:28492532
- Irak1: ISO PMID:19968634
- Irak3: ISO from ClinVar PMID:25741868 | susceptibility, ISO from OMIM
- Irak4: ISO PMID:33020954
- Irf1: ISO PMID:10225979 | susceptibility, ISO PMID:16961714
- Irf3: ISO PMID:20673978
- Itgam: ISO from ClinVar PMID:16199547
- Itgb2: ISO from ClinVar PMID:28492532
- Itgb3: ISO PMID:17556058
- Itgb6: ISS from MouseDO
- Itpr1: IDA PMID:21777465
- Kbtbd13: ISO from ClinVar PMID:28492532
- Kcnh1: ISO from ClinVar PMID:28492532
- Kcnq1: ISO from ClinVar PMID:10560595
- Kcnq2 (potassium voltage-gated channel subfamily Q member 2): ISO from ClinVar PMID:25741868
- Kcnq3: ISO from ClinVar PMID:28492532
- Kcnt1: ISO from ClinVar PMID:28492532
- Kdr: ISO PMID:17651148; ISO PMID:20921519
- Kif1a (kinesin family member 1A): ISO from ClinVar PMID:25741868
